PLLP (Homo sapiens): relations recorded in curated interaction databases

PLLP interacts with AQP6 (IntAct/BioGRID) [PMID 32296183]; BCL2L13 (IntAct/BioGRID) [PMID 25416956]; CCR2 (IntAct/BioGRID) [PMID 28298427]; CD164L2 (IntAct/BioGRID) [PMID 32296183]; CLDN14 (IntAct/BioGRID) [PMID 32296183]; CLEC12B (IntAct/BioGRID) [PMID 32296183]; CLEC2D (IntAct/BioGRID) [PMID 32296183]; CRB3 (IntAct/BioGRID) [PMID 32296183]; CREB3 (IntAct/BioGRID) [PMID 21516116]; CYSRT1 (IntAct/BioGRID) [PMID 32296183]; DRD2 (IntAct/BioGRID) [PMID 28298427]; EBP (IntAct/BioGRID) [PMID 32296183]; ELOVL4 (IntAct/BioGRID) [PMID 32296183]; ERGIC3 (IntAct/BioGRID) [PMID 32296183]; FAM174A (IntAct/BioGRID) [PMID 32296183]; FNDC9 (IntAct/BioGRID) [PMID 32296183]; FRS3 (IntAct/BioGRID) [PMID 32296183]; GOLT1A (IntAct/BioGRID) [PMID 32296183]; GPR35 (IntAct/BioGRID) [PMID 28298427]; GPX8 (IntAct/BioGRID) [PMID 32296183]; GRN (IntAct/BioGRID) [PMID 32296183]; HBA1 (BioGRID) [PMID 33961781]; HBA2 (BioGRID) [PMID 33961781]; HBB (BioGRID) [PMID 33961781]; HOXA1 (IntAct/BioGRID) [PMID 32296183].
PLLP interacts with HRAS (BioGRID) [PMID 30639242]; HTR2B (IntAct/BioGRID) [PMID 28298427]; KCNJ6 (IntAct/BioGRID) [PMID 32296183]; KRAS (BioGRID) [PMID 30639242]; KRT34 (IntAct/BioGRID) [PMID 32296183]; KRTAP10-1 (BioGRID) [PMID 32296183]; KRTAP9-2 (IntAct/BioGRID) [PMID 32296183]; LHFPL5 (IntAct/BioGRID) [PMID 32296183]; LMNA (BioGRID) [PMID 24623722]; MC4R (IntAct/BioGRID) [PMID 28298427]; MFF (IntAct/BioGRID) [PMID 32296183]; MMP14 (IntAct/BioGRID) [PMID 21988832]; MOV10 (BioGRID) [PMID 22658674]; MS4A12 (IntAct/BioGRID) [PMID 25416956, 32296183]; OPRL1 (IntAct/BioGRID) [PMID 28298427]; PACC1 (IntAct/BioGRID) [PMID 32296183]; PGRMC2 (IntAct/BioGRID) [PMID 32296183]; PTAFR (IntAct/BioGRID) [PMID 28298427]; RIGI (BioGRID) [PMID 32513696]; RNF122 (IntAct/BioGRID) [PMID 32296183]; SAR1A (IntAct/BioGRID) [PMID 32296183]; SLC10A6 (IntAct/BioGRID) [PMID 32296183]; STING1 (IntAct/BioGRID) [PMID 32296183]; SYPL2 (IntAct/BioGRID) [PMID 32296183]; TIGIT (IntAct/BioGRID) [PMID 32296183].
PLLP interacts with TMEM14B (IntAct/BioGRID) [PMID 32296183]; TMEM167B (IntAct/BioGRID) [PMID 32296183]; TMEM174 (IntAct/BioGRID) [PMID 32296183]; TMPPE (IntAct/BioGRID) [PMID 32296183]; TMPRSS2 (IntAct/BioGRID) [PMID 32296183]; TNFSF14 (IntAct/BioGRID) [PMID 32296183]; TRIM59 (IntAct/BioGRID) [PMID 32296183]; VMA21 (IntAct/BioGRID) [PMID 32296183]; ZDHHC15 (IntAct/BioGRID) [PMID 32296183].